Organism: Rattus norvegicus
Source: Gene Ontology annotations
Aspect: biological process
Evidence codes: IEA electronic annotation; IMP mutant phenotype; ISO sequence orthology; ISS sequence or structural similarity

Genes annotated directly (4):
- Gipc1 (GIPC PDZ domain containing family, member 1): involved in, ISS; ISO
- Zeb2 (zinc finger E-box binding homeobox 2): involved in, IEA
- Rab38 (RAB38, member RAS oncogene family): involved in, IMP PMID:17043139
- Atp7a (ATPase copper transporting alpha): involved in, ISS; ISO

Genes annotated directly: involved in, IEA; ISO (4):
Mc1r, Opn3, Pmel, Tyrp1

Genes annotated directly: involved in, ISO (4):
Cdh3 Appl1 Pomc Asip

GO term: positive regulation of melanin biosynthetic process
Any process that activates or increases the rate or extent of the chemical reactions and pathways resulting in the formation of melanin.
Identifier: GO:0048023
Synonyms: positive regulation of melanin anabolism; positive regulation of melanin biosynthesis; positive regulation of melanin formation; positive regulation of melanin synthesis; up regulation of melanin biosynthetic process; up-regulation of melanin biosynthetic process
Parent terms: is a regulation of melanin biosynthetic process; is a positive regulation of secondary metabolite biosynthetic process
Regulates: positively regulates melanin biosynthetic process
